Wnt-Frizzled-LRP5/6 complex
Bos taurus, Gene Ontology annotations

A protein complex containing a secreted Wnt protein associated with its receptor, Frizzled (Fz), and co-receptor low density lipoprotein receptor-related protein 5 (LRP5) or LRP6.

Identifier: GO:1990851
Synonyms: Wnt-FZD-LRP5/6 trimeric complex; Wnt.Fz.LRP ternary complex
Parent terms: is a plasma membrane protein complex
Aspect: cellular component
Evidence codes: IEA electronic annotation

Genes annotated directly (1):
- LRP6 (LDL receptor related protein 6): part of, IEA
